Compounds and their targets, DrugCentral
Organism: Staphylococcus aureus (strain Newman)

naftifine: Dehydrosqualene desaturase (crtN; pIC50 6.53; enzyme)
